Organism: Caenorhabditis elegans
Source: WormEnrichr library GO Biological Process GeneRIF
Set type: genes linked to the term through PubMed papers that mention both

Genes (31):
fahd-1, gcn-2, fmo-2, nduf-7, isp-1, cox-5B, dlk-1, sek-3, tald-1, haf-1, nuo-6, gas-1, atfs-1, miro-1, clk-1, clpp-1, daf-28, mev-1, hif-1, spg-7, jmjd-3.1, dnj-27, mdt-15, hlh-30, jmjd-1.2,
ire-1, sqrd-1, pmk-3, skn-1, daf-16, slc-25A37

Gene set: mitochondrial unfolded protein response (GO:0034514)
